# autosomal dominant sensory ataxia 1

Organism: Homo sapiens
Source: GenCC gene-disease validity submissions

Genes (1):
- RNF170 (ring finger protein 170): strong (autosomal dominant, Labcorp Genetics (formerly Invitae)) PMID:21115467 PMID:25882839; strong (autosomal dominant, PanelApp Australia)

Identifier: MONDO:0012166
